# 3-galactosyl-N-acetylglucosaminide 4-alpha-L-fucosyltransferase activity

Organism: Gallus gallus
Source: Gene Ontology annotations
Aspect: molecular function
Evidence codes: IEA electronic annotation

Catalysis of the reaction: GDP-L-fucose + beta-D-galactosyl-(1,3)-N-acetyl-D-glucosaminyl-R = GDP + beta-D-galactosyl-(1,3)-[alpha-L-fucosyl-(1,4)]-N-acetyl-D-glucosaminyl-R.

Genes annotated directly (1):
- FUT6 (fucosyltransferase 6): enables, IEA

Identifier: GO:0017060
Parent terms: is a fucosyltransferase activity
